Charcot-Marie-Tooth disease type 2D
Mus musculus, Rat Genome Database disease ontology annotations

A Charcot-Marie-Tooth disease type 2 that has material basis in mutation in the GARS1 gene.

Identifier: DOID:0110164
Synonyms: autosomal dominant Charcot-Marie-Tooth disease type 2D; Charcot-Marie-Tooth disease, axonal, Type 2D; Charcot-Marie-Tooth disease, neuronal, Type 2D; Charcot-Marie-Tooth neuropathy, type 2D; CMT2D
Parent terms: is a Charcot-Marie-Tooth disease type 2; is a autosomal dominant disease
Evidence codes: IAGP association of genotype and phenotype; ISO sequence orthology

Genes annotated directly (1):
- Gars1 (glycyl-tRNA synthetase 1): IAGP from MouseDO; ISO from CTD; ISO from OMIM; 1 more
